GO term: succinate-semialdehyde dehydrogenase [NAD(P)+] activity
Species: Bos taurus
Database: Gene Ontology annotations
Description: Catalysis of the reaction: succinate semialdehyde + NAD(P)+ + H2O = succinate + NAD(P)H + H+.
Identifier: GO:0009013
Parent terms: is a oxidoreductase activity, acting on the aldehyde or oxo group of donors, NAD or NADP as acceptor
Child terms with annotated genes: succinate-semialdehyde dehydrogenase (NAD+) activity (2)
Aspect: molecular function
Evidence codes: IEA electronic annotation

Genes annotated directly (1):
- ALDH5A1 (aldehyde dehydrogenase 5 family member A1): enables, IEA

Further genes annotated to more specific terms (1):
- ALDH2 (aldehyde dehydrogenase 2 family member)
